GO term: protein transport to vacuole involved in ubiquitin-dependent protein catabolic process via the multivesicular body sorting pathway
Species: Dictyostelium discoideum
Database: Gene Ontology annotations
Description: The process of directing proteins towards the vacuole that contributes to protein catabolism via the multivesicular body (MVB) pathway.
Identifier: GO:0043328
Synonyms: protein targeting to vacuole during ubiquitin-dependent protein breakdown via the MVB pathway; protein targeting to vacuole during ubiquitin-dependent protein degradation via the MVB pathway; protein vacuolar targeting during ubiquitin-dependent protein catabolic process via the MVB pathway; protein vacuolar targeting during ubiquitin-dependent protein catabolism via the MVB pathway; protein-vacuolar targeting during ubiquitin-dependent protein breakdown via the MVB pathway; protein-vacuolar targeting during ubiquitin-dependent protein degradation via the MVB pathway
Parent terms: is a intracellular protein transport; is a late endosome to vacuole transport via multivesicular body sorting pathway; is a protein localization to vacuole; is a establishment of protein localization to vacuole; part of ubiquitin-dependent protein catabolic process via the multivesicular body sorting pathway
Aspect: biological process
Evidence codes: IBA biological aspect of ancestor; IEA electronic annotation

Genes annotated directly (1):
- tom1 (GAT domain-containing protein): involved in, IEA

Genes annotated directly: involved in, IBA (5):
alxA, vps22, vps25, vps28, vps36
